Organism: Homo sapiens
Source: Harmonizome dataset HMDB Metabolites of Enzymes
Set type: metabolite
Association: protein-metabolite associations by manual literature curation
Measurement: association by literature curation

Genes (34):
LIPA, APOA1, APOE, CPT1B, CES1, APOC3, LIPG, PNLIPRP2, CETP, LIPC, LIPE, CPT1A, MOGAT3, MTTP, LPL, PNLIP, MOGAT1, APOB, APOA4, MGLL, CD36, P4HB, LIPF, PLB1, CPT2,
PNLIPRP1, PNPLA3, DGAT2, MOGAT2, DGAT1, CEL, PNPLA4, APOA5, SLC27A1

Set: TG(18:1(11Z)/20:4(5Z,8Z,11Z,14Z)/22:6(4Z,7Z,10Z,13Z,16Z,19Z))
Link: http://www.hmdb.ca/metabolites/HMDB49490
